regulation of cell cycle phase transition
Candida albicans SC5314, Gene Ontology annotations

Any process that modulates the frequency, rate or extent of cell cycle phase transition.

Identifier: GO:1901987
Synonyms: cell cycle control; regulation of cell cycle transition
Parent terms: is a regulation of cell cycle process
Regulates: regulates cell cycle phase transition
Child terms with annotated genes: regulation of cell cycle checkpoint (6); negative regulation of cell cycle phase transition (62); positive regulation of cell cycle phase transition (27); regulation of mitotic cell cycle phase transition (69); regulation of meiotic cell cycle phase transition (9); regulation of metaphase/anaphase transition of cell cycle (22); regulation of cell cycle G2/M phase transition (36); regulation of cell cycle G1/S phase transition (14)
Aspect: biological process
Evidence codes: IBA biological aspect of ancestor

Genes annotated directly (2):
- PHO85 (cyclin-dependent serine/threonine-protein kinase): involved in, IBA
- DBF4 (protein serine/threonine kinase activating protein): involved in, IBA

Further genes annotated to more specific terms (83):
AHR1, BFA1, BMH1, BUB1, BUB2, BUB3, CAALFM_C101180CA, CAALFM_C105370CA, CAALFM_C106420CA, CAALFM_C112430WA, CAALFM_C112660WA, CAALFM_C207530CA, CAALFM_C208380CA, CAALFM_C400030CA, CAALFM_C402700WA, CAALFM_C405220CA, CAALFM_C405340WA, CAALFM_C600260WA, CAALFM_C600540WA, CAALFM_C600770CA, CAALFM_C604120CA, CAALFM_C701270CA, CAALFM_C702780WA, CAALFM_C703480WA, CAALFM_CR10610CA,
CCN1, CDC14, CDC23, CDC28, CDC45, CDC5, CDC55, CDC6, CDC7, CDH1, CLB2, CLN3, CMK2, CSC25, CSM3, DBF2, DDC1, DOT1, DUN1, GCN1, GCN2, GIN1, GIN4, GLC7, GLE2,
HMO1, HOG1, HTA1, IPL1, KAR9, KIN3, MAD2, MEC1, MEC3, MIH1, MPS1, MRE11, ORC1, PPH21, PSY4, RAD50, RAD53, RAD9, RCK2, RFC2, RIM15, RTS1, SDS22, SDS24, SFP1,
SGO1, SSK1, SWE1, TEL1, TOR1, UBC4, YBL053, ZDS1
